GO0043931 ossification involved in bone maturation
Mus musculus, miEAA, miRWalk GO mature

microRNAs (5):
mmu-miR-34b-5p, mmu-miR-124-3p, mmu-miR-155-5p, mmu-miR-133a-5p, mmu-miR-133a-3p
